# Propafenone

Organism: Homo sapiens
Source: Harmonizome dataset HMDB Metabolites of Enzymes
Set type: metabolite
Association: protein-metabolite associations by manual literature curation
Measurement: association by literature curation

An aromatic ketone that is 3-(propylamino)propane-1,2-diol in which the hydrogen of the primary hydroxy group is replaced by a 2-(3-phenylpropanoyl)phenyl group. It is a class 1C antiarrhythmic drug with local anesthetic effects, and is used as the hydrochloride salt in the management of supraventricular and ventricular arrhythmias. (Chemical Entities of Biological Interest Ontology, CHEBI_63619)

Genes (8):
ABCB1, CYP3A4, SCN5A, CYP2C9, CYP2D6, CYP2C8, CYP1A2, KCNH2

Link: http://www.hmdb.ca/metabolites/HMDB15313
